# endocytic recycling

Organism: Sus scrofa
Source: Gene Ontology annotations
Aspect: biological process
Evidence codes: IBA biological aspect of ancestor; IEA electronic annotation; ISS sequence or structural similarity

The directed movement of membrane-bounded vesicles from endosomes back to the plasma membrane, a trafficking pathway that promotes the recycling of internalized transmembrane proteins.

Genes annotated directly (3):
- VPS35L (VPS35 endosomal protein sorting factor like): involved in, IEA; IBA
- VPS50 (VPS50 subunit of EARP/GARPII complex): involved in, IEA; IBA
- RAB14 (RAB14, member RAS oncogene family): involved in, IEA; ISS

Genes annotated directly: involved in, IBA (14):
- EHBP1 (EH domain binding protein 1)
- EHBP1L1 (EH domain binding protein 1 like 1)
- EHD1 (EH domain containing 1)
- EHD3 (EH domain containing 3)
- MICALL2 (MICAL like 2)
- RAB12 (RAB12, member RAS oncogene family)
- RAB26 (RAB26, member RAS oncogene family)
- RAB8A (RAB8A, member RAS oncogene family)
- RAB8B (RAB8B, member RAS oncogene family)
- SNX30 (sorting nexin family member 30)
- SNX31 (sorting nexin 31)
- SNX7 (sorting nexin 7)
- VPS54 (VPS54 subunit of GARP complex)
- WASHC1 (WASH complex subunit 1)

Genes annotated directly: involved in, IBA; IEA (16):
- ANKRD27 (ankyrin repeat domain 27)
- ARL4C (ADP ribosylation factor like GTPase 4C)
- CCDC22 (coiled-coil domain containing 22)
- DENND1A (DENN domain containing 1A)
- DENND1B (DENN domain containing 1B)
- EHD2 (EH domain containing 2)
- EHD4 (EH domain containing 4)
- LMTK2 (lemur tyrosine kinase 2)
- MICALL1 (MICAL like 1)
- PTPN23 (protein tyrosine phosphatase non-receptor type 23)
- RAB11FIP3 (RAB11 family interacting protein 3)
- RAB13 (RAB13, member RAS oncogene family)
- SNX17 (sorting nexin 17)
- VAMP4 (vesicle associated membrane protein 4)
- VPS51 (VPS51 subunit of GARP complex)
- VPS52 (VPS52 subunit of GARP complex)

Genes annotated directly: involved in, IEA (14):
- ANKRD50 (ankyrin repeat domain containing 50)
- ARF6 (ADP ribosylation factor 6)
- CCDC93 (coiled-coil domain containing 93)
- DYNC1LI1 (dynein cytoplasmic 1 light intermediate chain 1)
- RAB11A (RAB11A, member RAS oncogene family)
- RAB17 (RAB17, member RAS oncogene family)
- SEC16A (SEC16 homolog A, endoplasmic reticulum export factor)
- SNF8 (SNF8 subunit of ESCRT-II)
- SNX4 (sorting nexin 4)
- STX16 (syntaxin 16)
- VPS29 (VPS29 retromer complex component)
- VPS35 (VPS35 retromer complex component)
- VPS53 (VPS53 subunit of GARP complex)
- VTI1A (vesicle transport through interaction with t-SNAREs 1A)

Further genes annotated to more specific terms (5):
ERBIN, GRIP2, NSG1, SCRIB, TRARG1

Identifier: GO:0032456
Synonyms: retrograde transport, endosome to plasma membrane
Parent terms: is a endosomal transport; is a vesicle-mediated transport to the plasma membrane
Child terms with annotated genes: slow endocytic recycling (1); endosome to plasma membrane protein transport (7)
